Gene set: Pleomorphic salivary gland adenoma ORPHA:454821
Species: Homo sapiens
Database: Enrichr library Orphanet Augmented 2021
Set type: genes associated with a disease
Resource: http://www.orphadata.org/

Genes (100):
- HDAC2 (histone deacetylase 2)
- DCBLD2 (discoidin, CUB and LCCL domain containing 2)
- ADAMTS6 (ADAM metallopeptidase with thrombospondin type 1 motif 6)
- BUB1 (BUB1 mitotic checkpoint serine/threonine kinase)
- KIF18A (kinesin family member 18A)
- CEP170 (centrosomal protein 170)
- PRR11 (proline rich 11)
- DEPDC1 (DEP domain containing 1)
- DIAPH3 (diaphanous related formin 3)
- NAA15 (N-alpha-acetyltransferase 15, NatA auxiliary subunit)
- IGF2BP1 (insulin like growth factor 2 mRNA binding protein 1)
- MTBP (MDM2 binding protein)
- FBXO5 (F-box protein 5)
- IPO5 (importin 5)
- PRPF40A (pre-mRNA processing factor 40A)
- NDC80 (NDC80 kinetochore complex component)
- CKAP2L (cytoskeleton associated protein 2L)
- TEX10 (testis expressed 10)
- CDIN1 (CDAN1 interacting nuclease 1)
- STARD4 (StAR related lipid transfer domain containing 4)
- CHEK1 (checkpoint kinase 1)
- CDK6 (cyclin dependent kinase 6)
- RCN2 (reticulocalbin 2)
- CSRP2 (cysteine and glycine rich protein 2)
- FBN2 (fibrillin 2)
- HAUS6 (HAUS augmin like complex subunit 6)
- DIS3 (DIS3 exosome endoribonuclease and 3'-5' exoribonuclease)
- HYCC1 (hyccin PI4KA lipid kinase complex subunit 1)
- G2E3 (G2/M-phase specific E3 ubiquitin protein ligase)
- ARSK (arylsulfatase family member K)
- GSTCD (glutathione S-transferase C-terminal domain containing)
- LIN28A (lin-28 RNA binding posttranscriptional regulator A)
- RAB3B (RAB3B, member RAS oncogene family)
- KIF14 (kinesin family member 14)
- SMURF2 (SMAD specific E3 ubiquitin protein ligase 2)
- KIF20B (kinesin family member 20B)
- MCM8 (minichromosome maintenance 8 homologous recombination repair factor)
- SGO2 (shugoshin 2)
- IGF2BP2 (insulin like growth factor 2 mRNA binding protein 2)
- EIF2AK4 (eukaryotic translation initiation factor 2 alpha kinase 4)
- C18orf54 (chromosome 18 open reading frame 54)
- CKAP2 (cytoskeleton associated protein 2)
- ROR1 (ROR family WNT receptor 1)
- ASPM (assembly factor for spindle microtubules)
- IKBIP (IKBKB interacting protein)
- SKA1 (spindle and kinetochore associated complex subunit 1)
- CCDC8 (coiled-coil domain containing 8 subunit of 3M complex)
- EXTL2 (exostosin like glycosyltransferase 2)
- STIL (STIL centriolar assembly protein)
- MSH6 (mutS homolog 6)
- GJC1 (gap junction protein gamma 1)
- FST (follistatin)
- POLR3G (RNA polymerase III subunit G)
- CCDC150 (coiled-coil domain containing 150)
- ERCC6L (ERCC excision repair 6 like DNA helicase)
- CALU (calumenin)
- ANKRD1 (ankyrin repeat domain 1)
- HSPA4 (heat shock protein family A (Hsp70) member 4)
- CLSPN (claspin)
- CENPE (centromere protein E)
- LIN28B (lin-28 RNA binding posttranscriptional regulator B)
- ETV4 (ETS variant transcription factor 4)
- GPX8 (glutathione peroxidase 8 (putative))
- CLDN6 (claudin 6)
- DESI2 (desumoylating isopeptidase 2)
- LAMA1 (laminin subunit alpha 1)
- TNPO1 (transportin 1)
- FKBP14 (FKBP prolyl isomerase 14)
- PHF6 (PHD finger protein 6)
- MFAP2 (microfibril associated protein 2)
- CENPF (centromere protein F)
- IGF2BP3 (insulin like growth factor 2 mRNA binding protein 3)
- FGF5 (fibroblast growth factor 5)
- HELLS (helicase, lymphoid specific)
- BCAT1 (branched chain amino acid transaminase 1)
- KNL1 (kinetochore scaffold 1)
- SPDL1 (spindle apparatus coiled-coil protein 1)
- TTK (TTK protein kinase)
- ECT2 (epithelial cell transforming 2)
- RPSAP52 (ribosomal protein SA pseudogene 52)
- DLGAP5 (DLG associated protein 5)
- DDX52 (DExD-box helicase 52)
- CIP2A (cellular inhibitor of PP2A)
- SNAPC1 (small nuclear RNA activating complex polypeptide 1)
- CENPK (centromere protein K)
- HMGA2 (high mobility group AT-hook 2)
- KIF23 (kinesin family member 23)
- ZNF286A (zinc finger protein 286A)
- E2F7 (E2F transcription factor 7)
- CENPI (centromere protein I)
- SKP2 (S-phase kinase associated protein 2)
- KIF11 (kinesin family member 11)
- ZNF215 (zinc finger protein 215)
- RPGRIP1L (RPGRIP1 like)
- GINS4 (GINS complex subunit 4)
- PTPN14 (protein tyrosine phosphatase non-receptor type 14)
- PLAG1 (PLAG1 zinc finger)
- WDHD1 (WD repeat and HMG-box DNA binding protein 1)
- SEMA3A (semaphorin 3A)
- MAD2L1 (mitotic arrest deficient 2 like 1)
